GO term: nodal signaling pathway
Species: Gallus gallus
Database: Gene Ontology annotations
Description: The series of molecular signals initiated by nodal protein binding to an activin receptor on the surface of a target cell, and ending with the regulation of a downstream cellular process, e.g. transcription.
Identifier: GO:0038092
Synonyms: nodal signaling; nodal signalling pathway
Parent terms: is a activin receptor signaling pathway
Aspect: biological process
Evidence codes: IBA biological aspect of ancestor; IEA electronic annotation

Genes annotated directly (5):
- NOG (noggin): involved in, IEA
- ACVR1B (activin A receptor type 1B): involved in, IEA
- ACVR1C (activin A receptor type 1C): involved in, IEA
- NODAL (nodal growth differentiation factor): involved in, IBA
- CFC1 (cripto, FRL-1, cryptic family 1): involved in, IBA
